chr8 28360430 28362331
Gallus gallus, miEAA, miRBase Cluster precursor

microRNAs (3):
gga-mir-101-2, gga-mir-12281, gga-mir-12282
